microRNA set: negative regulation of dendritic spine morphogenesis (GO:0061002)
Species: Homo sapiens
Database: miEAA, GO Annotations indirect mature

microRNAs (192):
hsa-miR-518c-3p, hsa-miR-30c-1-3p, hsa-miR-4667-5p, hsa-miR-26a-2-3p, hsa-miR-29b-3p, hsa-miR-200c-5p, hsa-miR-130a-3p, hsa-miR-940, hsa-miR-6769b-5p, hsa-miR-7155-5p, hsa-miR-6074, hsa-miR-155-3p, hsa-miR-4794, hsa-miR-519d-3p, hsa-miR-9-5p, hsa-miR-6768-3p, hsa-miR-128-3p, hsa-miR-6882-3p, hsa-miR-4668-5p, hsa-miR-26a-1-3p, hsa-miR-8085, hsa-miR-3201, hsa-miR-382-5p, hsa-miR-1343-5p, hsa-miR-3671,
hsa-miR-744-3p, hsa-miR-548bb-3p, hsa-miR-520d-5p, hsa-miR-3153, hsa-miR-92a-3p, hsa-miR-214-3p, hsa-miR-548h-3p, hsa-miR-29a-3p, hsa-miR-1250-3p, hsa-miR-548z, hsa-miR-4272, hsa-miR-377-3p, hsa-miR-1251-3p, hsa-miR-654-5p, hsa-miR-25-3p, hsa-miR-7853-5p, hsa-miR-6825-5p, hsa-miR-4758-3p, hsa-miR-30c-2-3p, hsa-miR-29a-5p, hsa-miR-5787, hsa-miR-3175, hsa-miR-217-5p, hsa-miR-6731-5p, hsa-miR-718,
hsa-miR-19b-3p, hsa-miR-106b-5p, hsa-miR-32-5p, hsa-miR-1913, hsa-miR-504-3p, hsa-miR-23a-3p, hsa-miR-4791, hsa-miR-20a-5p, hsa-miR-31-3p, hsa-miR-543, hsa-miR-190b-5p, hsa-miR-221-3p, hsa-miR-10b-5p, hsa-miR-3714, hsa-miR-3150a-3p, hsa-miR-3123, hsa-miR-607, hsa-miR-106b-3p, hsa-miR-541-3p, hsa-miR-939-5p, hsa-miR-17-3p, hsa-miR-105-5p, hsa-miR-7851-3p, hsa-miR-218-5p, hsa-miR-301b-3p,
hsa-miR-301a-5p, hsa-miR-10a-5p, hsa-miR-222-3p, hsa-miR-20b-5p, hsa-miR-200a-5p, hsa-miR-130a-5p, hsa-miR-6739-5p, hsa-miR-205-5p, hsa-miR-20a-3p, hsa-miR-6878-5p, hsa-miR-4484, hsa-miR-26a-5p, hsa-miR-652-5p, hsa-miR-873-5p, hsa-miR-5699-5p, hsa-miR-548as-3p, hsa-miR-3169, hsa-miR-6871-5p, hsa-miR-142-5p, hsa-miR-4328, hsa-miR-93-5p, hsa-miR-6826-5p, hsa-miR-4430, hsa-miR-193a-3p, hsa-miR-4306,
hsa-miR-6733-5p, hsa-miR-92a-1-5p, hsa-miR-34a-3p, hsa-miR-6893-5p, hsa-miR-216a-5p, hsa-miR-185-5p, hsa-miR-4505, hsa-miR-3652, hsa-miR-3189-5p, hsa-miR-425-5p, hsa-miR-5088-5p, hsa-miR-106a-3p, hsa-miR-4700-5p, hsa-miR-6763-5p, hsa-miR-4653-3p, hsa-miR-130b-3p, hsa-miR-181a-5p, hsa-miR-335-5p, hsa-miR-370-5p, hsa-miR-2392, hsa-miR-6842-3p, hsa-miR-3658, hsa-miR-494-3p, hsa-miR-152-3p, hsa-miR-26b-5p,
hsa-miR-6769a-5p, hsa-miR-524-5p, hsa-miR-548ac, hsa-miR-8089, hsa-miR-3144-3p, hsa-miR-603, hsa-miR-144-3p, hsa-miR-302a-3p, hsa-miR-107, hsa-miR-106a-5p, hsa-miR-301a-3p, hsa-miR-92b-3p, hsa-miR-181b-5p, hsa-miR-1287-5p, hsa-miR-494-5p, hsa-miR-182-5p, hsa-miR-548an, hsa-miR-519a-3p, hsa-miR-4446-3p, hsa-miR-6840-3p, hsa-miR-19a-3p, hsa-miR-124-3p, hsa-miR-320a-3p, hsa-miR-670-3p, hsa-miR-181c-5p,
hsa-miR-1283, hsa-miR-22-3p, hsa-miR-155-5p, hsa-miR-21-3p, hsa-miR-200a-3p, hsa-miR-429, hsa-miR-637, hsa-miR-486-5p, hsa-miR-153-3p, hsa-miR-376a-5p, hsa-miR-200c-3p, hsa-miR-519c-3p, hsa-miR-92a-2-5p, hsa-miR-548d-3p, hsa-miR-664a-5p, hsa-miR-4790-3p, hsa-miR-216b-3p, hsa-miR-6512-5p, hsa-miR-8485, hsa-miR-4705, hsa-miR-6808-5p, hsa-miR-4644, hsa-miR-6788-5p, hsa-miR-548av-3p, hsa-miR-7856-5p,
hsa-miR-21-5p, hsa-miR-23b-3p, hsa-miR-103a-3p, hsa-miR-141-3p, hsa-miR-512-3p, hsa-miR-619-3p, hsa-miR-193b-3p, hsa-miR-324-3p, hsa-miR-889-5p, hsa-miR-29c-3p, hsa-miR-17-5p, hsa-miR-3158-3p, hsa-miR-187-5p, hsa-miR-18a-5p, hsa-miR-638, hsa-miR-492, hsa-miR-1238-3p
